Phenotype: normal linear element morphology
Species: Schizosaccharomyces pombe
Database: PomBase single-locus phenotype annotations
Description: A physical cellular phenotype in which the size, shape, or structure of all or part of the linear element is normal (i.e. indistinguishable from wild type).
Identifier: FYPO:0004602
Parent terms: is a normal subcellular component

Genes whose perturbation gives this phenotype (7):
- mek1 (meiosis-specific serine/threonine protein kinase): mek1delta (deletion, microscopy) PMID:15226405
- rec12 (DNA topoisomerase type II (DSB-forming) Rec12/Spo11): rec12-152 (unknown, Not assayed or wild type, microscopy) PMID:15226405
- rec15 (meiotic recombination protein Rec15): rec15delta (deletion, microscopy) PMID:12665553
- rec6 (meiotic recombination protein Rec6): rec6delta (deletion, microscopy) PMID:12665553
- rec7 (meiotic recombination protein Rec7): rec7delta (deletion, microscopy) PMID:12665553
- tel1 (ATM checkpoint kinase): tel1delta (deletion, gel electrophoresis) PMID:30217891
- top2 (DNA topoisomerase II): top2-191 (unknown, Not assayed or wild type, microscopy) PMID:9763441
